Organism: Candida tropicalis MYA-3404
Source: Gene Ontology annotations
Aspect: biological process
Evidence codes: IEA electronic annotation

Genes annotated directly (3):
- PFK26 (Pfk26p): acts upstream of or within, IEA
- CTRG_04092 (6-phosphofructo-2-kinase): acts upstream of or within, IEA
- CTRG_04637 (bifunctional fructose-2,6-bisphosphate 2-phosphatase/6-phosphofructo-2-kinase): acts upstream of or within, IEA

GO term: fructose metabolic process
The chemical reactions and pathways involving fructose, the ketohexose arabino-2-hexulose. Fructose exists in a open chain form or as a ring compound. D-fructose is the sweetest of the sugars and is found free in a large number of fruits and honey.
Identifier: GO:0006000
Synonyms: fructose metabolism
Parent terms: is a hexose metabolic process
